Viral meningitis
Homo sapiens, DisGeNET, all sources

UMLS: C0025297
Class: Disease or Syndrome

Score below 0.1, mostly text-mined (14):
- CSF2 (colony stimulating factor 2)
- LAMC2 (laminin subunit gamma 2)
- IL6 (interleukin 6)
- CXCL8 (C-X-C motif chemokine ligand 8)
- MMP9 (matrix metallopeptidase 9)
- TIMP1 (TIMP metallopeptidase inhibitor 1)
- CD19 (CD19 molecule)
- CRP (C-reactive protein)
- ENO2 (enolase 2)
- ICAM1 (intercellular adhesion molecule 1)
- MMP2 (matrix metallopeptidase 2)
- TGFB1 (transforming growth factor beta 1)
- TIMP2 (TIMP metallopeptidase inhibitor 2)
- CXCL13 (C-X-C motif chemokine ligand 13)
